GO term: ribonuclease A activity
Species: Rattus norvegicus
Database: Gene Ontology annotations
Description: Catalysis of the endonucleolytic cleavage of RNA to 3'-phosphomononucleotides and 3'-phosphooligonucleotides ending in C-P or U-P with 2',3'-cyclic phosphate intermediates.
Identifier: GO:0004522
Synonyms: alkaline ribonuclease activity; ceratitis capitata alkaline ribonuclease activity; ribonucleate 3'-pyrimidino-oligonucleotidohydrolase activity; ribonucleic phosphatase activity
Parent terms: is a RNA endonuclease activity; is a phosphorus-oxygen lyase activity
Aspect: molecular function
Evidence codes: IEA electronic annotation

Genes annotated directly (3):
- Rnase1 (ribonuclease A family member 1, pancreatic): enables, IEA
- Rnase1l1 (ribonuclease, RNase A family, 1-like 1): enables, IEA
- Rnase1l2 (ribonuclease, RNase A family, 1-like 2): enables, IEA
